Discoid lupus rash
Homo sapiens, Human Phenotype Ontology gene annotations

Cutaneous lesion that develops as a dry, scaly, red patch that evolves to an indurated and hyperpigmented plaque with adherent scale. Scarring may result in central white patches (loss of pigmentation) and skin atrophy.

Identifier: HP:0007417
Synonyms: Discoid lupus erythematosus
Parent terms: is a Skin rash

Genes with this phenotype in their diseases (40):
- ETS1 (ETS proto-oncogene 1, transcription factor): Systemic lupus erythematosus (ORPHA:536, occasional)
- C1QC (complement C1q C chain): C1q Deficiency 3 (OMIM:620322, 2/2)
- IL10 (interleukin 10): Systemic lupus erythematosus (ORPHA:536, occasional)
- KIAA0319L (KIAA0319 like): Systemic lupus erythematosus (ORPHA:536, occasional)
- CYBA (cytochrome b-245 alpha chain): granulomatous disease, chronic, autosomal recessive, cytochrome b-negative (OMIM:233690)
- DOCK11 (dedicator of cytokinesis 11): autoinflammatory disease, multisystem, with immune dysregulation, X-linked (OMIM:301109, 1/12)
- TNIP1 (TNFAIP3 interacting protein 1): Systemic lupus erythematosus (ORPHA:536, occasional)
- TREX1 (three prime repair exonuclease 1): systemic lupus erythematosus (OMIM:152700, 11/57); Systemic lupus erythematosus (ORPHA:536, occasional)
- LEMD3 (LEM domain containing 3): Isolated osteopoikilosis (ORPHA:166119, very rare)
- HLA-DRB1 (major histocompatibility complex, class II, DR beta 1): Systemic lupus erythematosus (ORPHA:536, occasional)
- FCGR2A (Fc gamma receptor IIa): systemic lupus erythematosus (OMIM:152700, 11/57)
- FCGR3B (Fc gamma receptor IIIb): Systemic lupus erythematosus (ORPHA:536, occasional)
- JAZF1 (JAZF zinc finger 1): Systemic lupus erythematosus (ORPHA:536, occasional)
- TNFAIP3 (TNF alpha induced protein 3): Systemic lupus erythematosus (ORPHA:536, occasional)
- CTLA4 (cytotoxic T-lymphocyte associated protein 4): Systemic lupus erythematosus (ORPHA:536, occasional)
- IRF5 (interferon regulatory factor 5): Systemic lupus erythematosus (ORPHA:536, occasional)
- PTPN22 (protein tyrosine phosphatase non-receptor type 22): Systemic lupus erythematosus (ORPHA:536, occasional)
- UBE2L3 (ubiquitin conjugating enzyme E2 L3): Systemic lupus erythematosus (ORPHA:536, occasional)
- FCGR2B (Fc gamma receptor IIb): systemic lupus erythematosus (OMIM:152700, 11/57); Systemic lupus erythematosus (ORPHA:536, occasional)
- CR2 (complement C3d receptor 2): Systemic lupus erythematosus (ORPHA:536, occasional)
- SAT1 (spermidine/spermine N1-acetyltransferase 1): Pediatric systemic lupus erythematosus (ORPHA:93552, occasional)
- PXK (PX domain containing serine/threonine kinase like): Systemic lupus erythematosus (ORPHA:536, occasional)
- C1QB (complement C1q B chain): C1q Deficiency 2 (OMIM:620321, 4/4)
- IRAK1 (interleukin 1 receptor associated kinase 1): Pediatric systemic lupus erythematosus (ORPHA:93552, occasional); Systemic lupus erythematosus (ORPHA:536, occasional)
- STAT4 (signal transducer and activator of transcription 4): Pediatric systemic lupus erythematosus (ORPHA:93552, occasional); Systemic lupus erythematosus (ORPHA:536, occasional)
- DNASE1 (deoxyribonuclease 1): systemic lupus erythematosus (OMIM:152700, 11/57); Systemic lupus erythematosus (ORPHA:536, occasional)
- C4B (complement C4B (Chido/Rodgers blood group)): Systemic lupus erythematosus (ORPHA:536, occasional)
- TNFSF4 (TNF superfamily member 4): Systemic lupus erythematosus (ORPHA:536, occasional)
- NCF1 (neutrophil cytosolic factor 1): granulomatous disease, chronic, autosomal recessive, cytochrome b-positive, type 1 (OMIM:233700)
- TLR7 (toll like receptor 7): Systemic lupus erythematosus (ORPHA:536, occasional)
- ITGAM (integrin subunit alpha M): Systemic lupus erythematosus (ORPHA:536, occasional)
- MECP2 (methyl-CpG binding protein 2): Systemic lupus erythematosus (ORPHA:536, occasional)
- BANK1 (B cell scaffold protein with ankyrin repeats 1): Systemic lupus erythematosus (ORPHA:536, occasional)
- IGHG1 (immunoglobulin heavy constant gamma 1 (G1m marker)): Systemic lupus erythematosus (ORPHA:536, occasional)
- NCF2 (neutrophil cytosolic factor 2): granulomatous disease, chronic, autosomal recessive, cytochrome b-positive, type 2 (OMIM:233710)
- C4A (complement C4A (Chido/Rodgers blood group)): Systemic lupus erythematosus (ORPHA:536, occasional)
- BLK (BLK proto-oncogene, Src family tyrosine kinase): Systemic lupus erythematosus (ORPHA:536, occasional)
- SPP1 (secreted phosphoprotein 1): Pediatric systemic lupus erythematosus (ORPHA:93552, occasional); Systemic lupus erythematosus (ORPHA:536, occasional)
- PDCD1 (programmed cell death 1): Systemic lupus erythematosus (ORPHA:536, occasional)
- CYBB (cytochrome b-245 beta chain): granulomatous disease, chronic, X-linked (OMIM:306400)
